G47681UP
Homo sapiens, Harmonizome dataset GlyGen Glycosylated Proteins

Link: https://glygen.org/glycan/G47681UP
Set type: glycan
Association: protein-ligand (chemical) associations curated from protein association studies
Measurement: association by literature curation

Genes (7):
- MMP9 (matrix metallopeptidase 9)
- IGHA1 (immunoglobulin heavy constant alpha 1)
- UMOD (uromodulin)
- ITIH2 (inter-alpha-trypsin inhibitor heavy chain 2)
- PTGDS (prostaglandin D2 synthase)
- IGHA2 (immunoglobulin heavy constant alpha 2 (A2m marker))
- HAVCR2 (hepatitis A virus cellular receptor 2)
